Organism: Homo sapiens
Source: Enrichr library ENCODE Histone Modifications 2015
Set type: genes marked by a histone modification in a cell type, from ChIP-seq
Resource: http://genome.ucsc.edu/ENCODE/downloads.html

Genes (1999):
REG1B, OR10J3, SETD9, CCL13, LHFPL7, MIR3193, DQX1, MIR548H4, ID1, RTCB, LOC401177, MIR299, WDR4, ADAMTSL3, EZR, BRCA1, GREM1, MIR659, MIR4276, ZNF564, XKR6, RPS6KA2, NPTX2, LINC00207, ID3,
ZFP62, CMSS1, OR2M5, OR4A16, GPR171, RPL11, FKTN, ZNF3, SEMA4D, MTMR1, BCL11A, ZNF793, RAD21, TCF24, MIR561, CACNG1, REG1CP, SNORD114-26, LOC440900, RANBP1, CYP3A5, COG2, TYW3, CFAP20, ANAPC15,
ZNF805, XCR1, NBPF1, ZNF492, FAM76A, ZNF214, KIAA1217, MIR3123, MIR2909, DCANP1, ZNF99, DNM3, SUCO, SAT1, OR2W5, SERTAD4, OR2M3, CBX3, SNORD115-4, HINT2, SERTAD4-AS1, ANKRD18DP, OR10A5, SPX, ACSM3,
TPRX1, DMRTC2, BHLHE41, ZFR2, BRD7, KRTAP7-1, PSEN2, LCE3D, CBR1, COX10, UFD1, SNX32, CSF2RA, XDH, FTH1, ZNF746, MTMR9, ZNF836, ST8SIA6, CEP15, GNAQ, LOC100128787, CCL18, LOC401324, HDGF,
OR2V2, ATG3, NAPEPLD, DCLK2, CIART, RPL4, TEX10, LOC100379224, MUSK, KRT18, HGD, XBP1, HORMAD2, CCL8, PCNA-AS1, SUN1, GALNTL5, CHCT1, OR2W3, MCMDC2, ATP5MC3, PARVA, SNORD114-22, NOP10, E2F8,
SNORD2, FLJ35282, TMEM185B, KRTAP19-6, PIGW, MIR4480, TCFL5, CEP41, UGT1A1, SCGB1C1, FASTKD5, MPZL3, ST20, OR10H4, CBX7, ZNRF3, LRP5L, OR1L1, C19orf33, STXBP6, OR10J5, IGFBP4, LOC284440, MIR4278, NPAP1,
TUBGCP3, PABPN1, MYO19, ZNF431, MIR548H2, TRIM59, MTRNR2L3, EARS2, LOC100128076, LIPA, RBMY1A3P, KLHL35, PLXDC2, IFNB1, LOC388946, JOSD1, CKLF-CMTM1, ZCCHC12, SNORD114-30, CFAP157, FTMT, RALBP1, JAKMIP1, VPS37B, DMAC2L,
SNORD32A, LINC01555, TAOK2, CD200R1, MIR4307, TRMT2A, IFNA5, KRTAP19-7, MIR222, TIMM22, LINC03103, SLC38A6, FMC1, RPL13AP3, ATG16L1, ATP5F1EP2, CCDC117, PDCD2L, ZNF883, TEKT4P2, IFT27, SIRPD, LCE3E, TAFA5, SNORD18A,
LCMT2, MIR3121, HAS2-AS1, RBMY2FP, SERPINE1, RPS2, NTMT2, CLRN1-AS1, STYXL2, MIR221, OR2A5, GARIN5A, FTL, BBS12, MIR3146, PSAT1, PGLYRP4, MIRLET7E, CLEC9A, LSM14B, RSRC1, OR2L3, MIR3689D1, ZNF813, CDK10,
SNORD24, PTGS1, VSTM1, ZNF875, PHF21B, LPO, ZNF736, SNORD115-6, SNORA78, FAM241B, LOC100270679, RGS22, MIR4778, ZFP36L1, ABHD17C, LINC00526, PRG1, PRPS2, MIR548F4, MRPS11, ALLC, SNORD114-7, DDX19B, GNL3L, SNORD78,
LYPD4, MIR548F5, CYP2J2, H2BC7, CIMIP5, SLC25A35, SLC16A7, SRRM5, NKX2-4, ZNFX1, MYZAP, LY6H, LOC100129361, WASF3, SELENOO, MIR211, COL8A1, PLGRKT, SNORD115-2, SLC6A16, RPS3, MIR3120, CD207, SHOC1, SLC35G5,
UGT1A3, ANTXR1, MIR4461, SNHG5, LOC100287944, FMR1-AS1, METTL18, PEG10, CALN1, ABCC12, ZNF321P, CALY, LINC-PINT, MIR134, SRSF5, MIR4300, EEPD1, ASPSCR1, FCGBP, SNORD114-31, LOC728730, APOH, LOC100302401, LOC158696, COL4A3,
PTGES2, SPOP, LOC284788, CDH17, MIR29A, SNORD114-25, LOC100128946, SELENOV, CHCHD2, NECTIN3, EIF4A2, RPL19, PCAT19, ZFP90, PALM2AKAP2, RPS6KC1, DRD3, LOC100506012, TMCO5B, TMEM266, LOC100506195, LOC100507351, DOCK9, LOC283761, LINC00485,
OXA1L, WEE2, SNORA70G, MIR4420, PCSK1, HNRNPA1, SAR1A, NUAK2, MIR548AD, NOD2, ZNF121, EOMES, KSR2, HAS1, OR1L6, SMDT1, MIF-AS1, FN3K, FAM163A, LINC00488, TYRO3P, PCBP1-AS1, EHD2, PTGS2, SNORA50C,
LOC100292680, RECQL5, SNORD36B, LOC100124692, LOC389705, CACNG5, PI3, LGI4, C10orf88, PPP1R9A, MSL3B, LCE4A, SVEP1, SMPX, DCAF17, MNDA, SPDEF, RAB18, SDR42E1, IGFL4, HDGFL1, EAF2, KRT8, ARRB2, SNORA84,
NME6, MPHOSPH6, TUBGCP4, NLRP14, BOK-AS1, PCDHGC3, ACP1, IKZF2, NEXMIF, SNORD72, CD99P1, SRSF2, NAXD, MIR4264, MIR4422, ZBTB37, LOC100133612, LOC100131257, DNAAF4-CCPG1, GRAP2, TTYH1, MIR4302, RFPL4A, MYO1B, HMOX1,
ZBTB38, SYT13, CYTH4, ZCWPW1, UGDH, LOC100130673, CXorf51A, MTX3, NLRP6, RPS16, TM4SF19, KCNJ9, ANTXRL, DCTN2, SNORD77, OR4A5, ANP32D, ZNF98, TRANK1, ALDH3A2, MAGEC1, MXRA5, REG1A, DCP1B, ADGRG5,
NLRP4, PHYKPL, IL3RA, POP4, DEFA6, SNORA17A, MIR4743, NLRP11, PSME3IP1, XPC, COQ8A, LOC339290, RSPRY1, C14orf93, UBASH3A, DMRT2, LIPT2, UTP23, KRTAP1-1, FLJ36000, MIR3122, SERPINB6, PARP8, TPTE, ADAMTSL1,
USP43, UBE2NL, HNRNPA1P10, CHEK2P2, SNX19, SELL, OR4C15, CALM3, LRFN5, CYYR1, PLD4, CHD4, SUCLG2, FANK1, DOCK2, FLAD1, MIR214, ATP9B, NUDT19, UGT2A3, S100A10, UBE2I, DIO3, LCE1F, SNORD114-28,
IKZF3, GPR174, ATG7, PPP2R2C, SLA, EIF3L, METTL3, FLJ21408, CYRIB, DNAJB6, LRRC3, OR10G3, CLLU1, SEC16B, CDC50CP, CTBP1, MKRN3, KRTAP19-8, MCL1, SNORD79, LCLAT1, ESYT3, RABGAP1, MED30, SDK1,
PRMT6, RLBP1, CCDC71L, MED22, DNALI1, CCDC116, NUP58, CNTLN, FAM138D, MMAA, MIR3201, SNHG3, MIR3690, KLKP1, KLRD1, SNORD74, CRMP1, FBXO39, PSMB7, HRNR, CLHC1, MIR30B, VASH1, RPL38, DPT,
TSACC, OR6P1, OR3A1, RPS27L, UBE2D4, NXPE1, B4GALNT3, LRRN4, MIR4275, TNFRSF1A, RPL21P28, RAD21-AS1, PLD5, STK38L, MFAP3L, IL36B, RPSA2, MIR21, TMED10P1, PGBD2, ANKRD34A, CDIP1, ZNF774, ARHGAP44, RAMAC,
GAS1, LELP1, LEUTX, FAM111B, RCC1, RMP64, APOL3, ATF3, TTC3P1, SSMEM1, TMEM277P, DDX50, DDIT4, DEFB129, CCDC87, LOC645949, ZNF749, LCE3A, GADL1, SCYL3, NDUFA10, LOC100101266, OPN1SW, OR10AD1, B3GNT8,
ZNF773, OR1L3, EBLN1, MBOAT4, MIR3147, APH1B, LINC00113, R3HCC1L, MIR3148, LOC157381, ST6GALNAC1, MIR2116, SREBF2, PIP4P1, WDR74, DGAT2, NIPSNAP1, NLRP8, SDK2, CTBP1-DT, PDZD8, ANKRD62P1-PARP4P3, WDR36, MOCS3, SNORA7A,
TRIM52, MIR3922, TEX9, ZNF761, TUBA1B, STXBP5L, DMRTA1, BTBD1, SCIMP, PLET1, ZSCAN23, LGI1, RPS19, FKBP1A-SDCBP2, SNORD29, OR1F2P, SNORD76, CAMK1G, LOC100507651, ACRBP, RIBC2, ADM, ZNF770, KRTAP9-8, NMD3,
MOB3B, SCO1, HCK, REG3A, MIR17HG, PUF60, ROCK1P1, RPL37, RP9P, SNORD65, MIR4426, PGLYRP3, POGZ, GCNT1, MIR218-2, OR2G6, PPDPFL, CYP2F1, RAB3C, SHE, RPL10A, ATP2A2, ZBED6, LOC646627, EPHA7,
SLC12A2-DT, ZBTB40, IFT88, ADRA1D, TLR2, N4BP3, NXT2, NR2E3, SGCB, TMEM215, SNORA10, AKTIP, MARCHF10, TNRC6B, ARHGEF11, AMOT, CCDC71, SHROOM2, SLC66A1LP, FAM149B1, DYNLRB2, PIWIL1, RLN1, MIR519A1, GLS2,
PIGG, LINC02693, AKR1E2, LYZL1, LOC100131208, MIRLET7I, LUC7L2, RPL13, ARSD, NDUFAF5, SCYL1, SNAP91, SNORD75, SNORD114-21, COA3, LOC100506050, NT5C3A, LRRN1, LCE1A, MPP3, OR2T6, ZFYVE27, CYP1B1-AS1, RALGPS2, DNAH9,
CA13, BIVM-ERCC5, TRIP4, LOC401463, RPN1, SNORA70C, SMC1B, SEC11C, DUSP1, NIPSNAP2, TMEM132B, KRTAP6-1, NBR2, ZBTB20-AS1, COCH, SLC6A5, TM2D3, RPS25, YWHAH-AS1, RPL23, ZNF324B, MIR668, LOC147804, MIRLET7C, LOC100507391,
GLDN, EDN1, SNORD49B, TNRC6C, CDC27, SUMO3, TRIM55, MIR374A, PSMB6, PCDHGB8P, ZNF75D, OR2G2, PLEK, TSKS, CER1, LYSMD4, MAMDC2, PITPNC1, CPQ, RPS6KA3, MED4, TRIM6, NSMCE1, CDK5RAP2, UGT1A10,
MIR4536-1, LACTB, ZNF781, MTMR4, FAAH, MIR4255, TOB2, PKDREJ, LARGE1, KRTAP19-3, CAMTA1, OR1J4, SNORD50B, CRTAP, HNRNPK, OXGR1, H1-6, BTBD7, LOC100631378, MIR3689E, RIC8B, TEX14, LOC100506730, SPTBN1, SUMO1P3,
LOC339788, EAF1, FMO4, PPIG, ANKRD1, LOC284023, EID2B, PAX1, LOC90246, SNORD25, ST8SIA2, CEP72, MGLL, ELFN1, ZNF735, REG3G, MIR3064, ANKRD34C, REREP3, ATL3, C1QTNF2, DACH2, SULT4A1, SLC13A5, HSFY1P1,
OR52M1, SWAP70, RUNDC1, ZNF22-AS1, LOC284578, ZNF816, MIR663A, KLF11, TXN, PRKAB2, SNORD12C, TXNRD1, SLC25A3, MAP10, MPP1, LIPJ, BTNL8, CEP170B, LINC00652, SNORD49A, LOC100507055, CSGALNACT1, TOMM22, YPEL3, IGF1,
SNORD28, LOC728558, NOS3, TBL1Y, GPR141, CORO2B, STAT1, NCAM2, CKLF, CDYL, LOC440173, PGGT1B, RMI1, H3C4, CFLAR, OR2F2, SELE, METTL21C, MIR20A, NEUROD1, ZNF765, HTATIP2, C12orf76, CERS6, NUP210P1,
NAPSB, MRS2P2, AAGAB, SNORD115-9, FOLR3, SNORD83B, CRKL, USP8, DPP6, KRTAP12-3, MIR3910-2, DCHS1, GPR19, SNX20, SNORD12B, PART1, ANP32CP, MIR205, DCLK1, SAMM50, ELSPBP1, HAS2, LOC100507127, OR2T4, OR2M2,
PITPNB, CNOT12, TRMT10B, LOC388942, HSD11B1, NR2C2, SIGLEC10, KRT7, IMMP2L, RPH3AL, LINC00670, FRS2, LYPLAL1, LOC441601, SNRPB2, TMEM209, SNORD104, MGC12916, LOC730091, MIR4262, ZNF880, PIMREG, BOK, CCDC15, LOC643037,
BRD7P3, RUSC2, STK17A, TMC1, NAF1, LOC100499194, UGP2, MIR636, KCNA3, NPAS4, ANKRD54, CNTD1, OR2M7, CD300LD, DHX40, LOC285819, PNPO, IL1RAPL1, CCDC166, SNORA11B, OR2M4, NAA35, KIFAP3, SLC38A1, KBTBD7,
NEDD4, YTHDC2, LRRC8B, SMPD1, ATL1, PSMD5, PHF2P1, PGD, CGA, CACNG2, IQGAP1, IL18, ZNF837, FMNL3, CCDC180, SNHG1, NEK7, MIR3689C, FBLN1, SNORA16A, DESI1, MIRLET7D, NUAK1, THSD4, C22orf39,
CD59, LOC100131234, SPACA3, ACYP2, LOC283738, FBXL19-AS1, MYOZ2, MAOA, SCN5A, TMBIM4, LOC284798, SNORD113-6, FBXO30, LOC338758, SNORA3A, COL25A1, LCE2A, GUSBP10, RNF135, MIR3194, RASD1, KRTAP19-5, MIR3140, L2HGDH, SNORD114-20,
LOC284801, SNHG12, SNORD22, BUB3, KRTAP19-2, TDRD10, TCAIM, RPL12, ZNF841, ZNF732, MIR4291, RNASE11, SGK1, MIR548AL, SNORD114-8, PPP1R8, ZNF830, ACTL8, MYRIP, LINC02872, SNORD113-4, FOXD1, GALR1, LOC340094, CRYZ,
PARP12, SOX30, CYP2G1P, FILIP1L, MRPS14, MIR129-2, GNA12, TRIM71, G0S2, DGKD, SNORD60, LUC7L3, MIR3128, FLJ35024, MIR3975, SMG9, LOC728724, LACTB2, SNORD114-24, ANKRD34B, LCE5A, LOC731779, LCE1C, CCDC185, MAN2A1,
TPRKB, PCDHB1, RAD9B, LEMD1, MSRB2, TMPRSS7, GSC2, APOL2, MDM2, C10orf53, RO60, GABRE, ZNF257, RPP30, DDX31, ABCA11P, GSPT2, C8orf33, SNORA70, TBC1D3, LOC100128023, SPATA31D1, AMIGO2, SYTL5, EBLN3P,
RAB29, OR4K5, TPST2, SEH1L, IQCB1, EIF2B2, RPS7P5, ACTB, PELI1, GPR180, LOC389791, LOC100505738, HINT3, MIR4685, DARS1, MRPS33, COX8C, SIGLEC12, PPM1F, SEMG1, F13B, DSCR8, GAPDH, CAPZA3, LINC00102,
OR1S2, VANGL1, MIR3689A, CCDC82, ERO1B, EEF1A1, MIR3199-1, LYNX1, LOC100289650, RPL27A, SNORD113-5, GSS, SERPINA9, LOC728716, MYH9, BHLHE22, SLC4A7, FHAD1, EPO, LYSMD2, LINC00589, GPR156, FAM181A, ADSS2, SNIP1,
MIR548F1, ZNF75A, FLT1, ZNF829, MIR1247, SNORD30, SNORD31, GOLGA7, LOC100128788, NCOA7, PDIA3P1, OR3A2, CYP2B6, SNORD114-27, MS4A15, LRRC20, LOC399715, RPS4Y1, RBM44, SNORD68, YDJC, AARSD1, DMXL2, IREB2, MIR663B,
NDUFS8, LDHA, THUMPD3, CDPF1, TOP3A, ZNF676, ANKRD26P1, SNORD115-1, H2BW2, SNORA64, CAPN8, MINDY3, KRTAP19-4, MAPDA, TBC1D15, IFNW1, DMRT3, SNORD18B, ANO2, MIR3170, CCT6B, LOC730755, PTGER2, EEF2K, CYP26B1,
DORIP1, SLC2A9, IFNA2, H3C6, SNORD139, SNAR-B2, UGCG, EGOT, BPIFA2, SNORD26, RIC3, OR1L8, SLC5A11, ZNF252P-AS1, FZD2, CENPBD1P, MIR548AE2, ARHGAP8, LOC440300, NLRP3, SNORD15A, CTAGE11P, CYP2C18, ZNF835, HYI,
PHOX2A, CEP131, TP53RK, RASL10A, PC, CFAP95, SC5D, CREBZF, RPS27A, LOC100132781, LOC653486, C20orf96, PYGO1, AKAP19, KPNA7, C1orf74, LINC00525, ATOH1, ZNF280C, CD5, SLC27A2, TAS1R2, PGLS, C1RL-AS1, RAD51C,
CCT3, RND1, NET1, LOC100270804, ADORA2A-AS1, OR2T3, NEUROG1, NPFFR1, AKAP10, OR2T1, MIR512-1, SIGLEC14, UHMK1, NNMT, SNORD36A, ALDH5A1, TMEM263, FAM181A-AS1, XRCC6, PRUNE2, KIR3DL3, MIR323B, DPM1, EIF1, MAGEH1,
ARHGEF7, FAM111A, ZNF776, AFG3L1P, EMC10, MAPRE2, ARHGAP39, LOC100505619, TIAL1, MIR3129, USP44, BLOC1S4, VEGFC, BPIFC, LOC152024, ZFP30, ERRFI1, ZSCAN4, DOCK8-AS1, BLM, CCR7, MIR545, FICD, CDS1, OR4D1,
CCL17, SERPINA11, FAM225A, MIR548I4, FLJ41484, PPDPF, ZNF772, NEK3, NTPCR, HSPA4L, RPL21, UBFD1, GABPB1-IT1, COG6, BNIP3, CBX5, KRTAP22-1, EDRF1, RPL13A, DUSP10, ZNF790, PLEKHA5, RFLNA, C10orf55, LOC100526771,
ADCY7, COX17, SMCR8, ONECUT1, DACT2, P2RX2, EXOSC2, MLYCD, MIR2117, RPL8, MFSD11, ST8SIA3, POU5F1B, FOXO3B, RPA2, XAF1, PSG7, SLC71A1, PF4V1, GJB2, HAO1, UAP1, ANKRD30A, GPAM, DCDC1,
ATF7IP, DIPK1C, UBE2S, SNX29P2, RBMY2EP, ZNF726, SNHG29, ELAC2, TMC3, APRG1, FEM1C, SLC2A10, LINC00051, PANK3, TMEM216, TMEM238, DYNC1LI2, SCCPDH, TTC14, HLTF, VPS29, TM4SF19-DYNLT2B, TMOD2, ATF4, OR10J1,
METTL8, PRR14, NSMCE4A, TOX2, SRXN1, SLC41A1, CCNT1, GPR65, ZFP37, OLIG1, LRP2BP, PLSCR4, EDF1, TUBG2, NELL1, SPAG7, MCC, IL2RB, AMBP, LOC255654, TRAPPC4, MIR519A2, TCN1, NUMBL, GTF2A1,
LOC100289511, KRTAP12-1, MIR382, LOC285484, FSIP1, FAN1, TIMCC, TXNIP, MIR379, H1-5, ASB18, GLYATL1, RRP7A, AHR, LOC100134229, WNT2, LOC1720, RBPJ, P2RX5, KLHL3, ADAMTS2, RAB3GAP2, ZCCHC7, MIR548AI, NRBF2,
SNX16, GGA2, RPL15, LZTFL1, NEDD9, CCT8L2, ZNF19, MIR3199-2, PRAMEF12, DCTPP1, ZNF20, CCL11, MIR1178, NOAZFP, SNORD16, STK31, OR2C3, ZSCAN12P1, MEGF10, ADGRV1, RPL10, MIR4290, EPM2AIP1, PHF20, ZNF555,
LOC643723, SNORA17B, RPL32, TM4SF18, TERC, FBL, ALDOB, GDI2, KRTDAP, FSCB, CDH9, SNORD50A, LOC494558, MIR4471, CLNS1A, SUN5, LOC255512, MAT2A, RHEB, SSRP1, MEPCE, SNORA44, KRTAP10-4, ZNF792, OR2G3,
SNORA21, C9orf50, IRX2, SPAG6, VRK3, CRIPAK, APBB1IP, RPS7, OR1G1, CMTM8, GZMA, MST1P2, LOC387647, ZNF562, RPL13AP5, UBE2Q2, TIPRL, DERL3, CPA4, THEM4, SFMBT2, ACP6, SPRR2A, HSPA2, ACTN4,
MRPS17, CPNE2, PSMD11, KRTAP12-2, ZNF850, NRBP2, GREM2, BCL2L1, DUSP23, DCPH1, LOC100288079, TAS1R3, RPL7A, PPP4R4, MIR411, NDUFS4, FANCL, LOC401320, FSHB, DNAH11, CASC16, PHF14, MIR3656, PCED1B, ATMIN,
KRTAP4-12, SYT12, DCLK3, KRTAP12-4, LOC728752, CTSE, CCS, ZFP82, MIR3125, PTOV1, HCCS, KRT2, MIR1301, METTL6, EGLN3, TMEM71, TRIML2, PURPL, MIR874, SPRR4, NFE2L1, CD7, ABHD2, ADGRF4, THSD7B,
FSHR, KDM8, ALG1, TIPARP, LOC100630918, KRTAP10-8, ZFAND2B, RIMS4, PRDM2, RPF1, LTBP4, SNORA61, WRNIP1, WBP2NL, MIR99A, CTSF, APOBEC3B, GABRA6, GPR27, TCP10L2, H3-3A, MIR3177, DPRXP4, MIR935, CBX1,
OR1N1, ANKRD36BP2, ZNF845, LOC100506321, ECD, SNAR-B1, MIR3610, ARHGAP31, ATP6V1C2, JDP2, OR14A16, CDO1, ZNF436-AS1, TRAF7, PSMA6, UQCR10, SFI1, SGCE, C16orf78, NGDN, CCDC7, PIAS3, LOC100506071, RBMY3AP, NEU2,
MIR548F2, LOC93432, MIR29B1, C15orf40, LOC388948, SNX8, TPRXL, PRH1-PRR4, H2AC7, GPR12, CEP78, FLJ37035, RIOK2, SAA4, SLC25A24, LOC100506046, LOC400657, LRRC74A, ZMAT5, LOC100506023, MROH7, BET1, AIM2, LGALS17A, VRK2,
MBOAT2, MLLT10P1, PLEKHS1, MIMT1, SLC3A2, TESK1, MIR4273, BTBD3, SOX3, OR2M1P, SNORD115-7, MIR4263, HBE1, MOB1A, RBAK-RBAKDN, CST11, XKR9, CFAP57, EML6, SAP30BP, SLC35B3, AGT, IMPACT, CTNNA2, RPS6,
TRMT5, NEK5, TASOR, LOC642236, PAXX, ARSJ, FAM117A, BCORP1, CD47, CDC16, ANPEP, ST20-MTHFS, SNORD114-29, ABCG1, SSTR1, MIR185, SIRPB1, MIR135A2, MIR5047, IGFN1, ICE2, MIR4436A, BNC1, DOCK8, SNORA3B,
EIF3M, SCG3, ANKS4B, MIR1908, NR1D1, ZNF280B, P2RX5-TAX1BP3, DEFB128, ADGRE1, KRTAP5-9, LOC100506172, OR2K2, SLC25A48, CIMIP6, OR1A1, SNORA65, CAV2, NLRP10, GLT6D1, RPLP1, NBPF10, SNORD83A, RANBP17, BAAT, LINC01193,
TRIM36, NEAT1, KIF5C, TRIM4, S100A7A, SEMG2, DUSP29, TTC28-AS1, SNORA71D, SNORD113-1, PKM, TARM1, GIMAP5, AIP, DHCR7, SNORD113-2, TBC1D3F, CASP8, LOC286359, C8orf48, SEC23IP, MROH7-TTC4, TPD52L3, TMC5, MIR3134,
EBNA1BP2, LOC441666, LOC729506, LAYN, ZFP41, UBE2E2, C1orf174, GPATCH2L, RANBP6, TMX4, LOC283888, ANKAR, MRGPRD, ANAPC4, CPXM1, ZNF782, ZNF141, OR4A15, ZNF266, RPP25, SDHAF3, GAS5, OR1N2, KAAG1, MIR512-2,
MIR548F3, SSBP2, MAOB, MLC1, OR2AT4, LARP6, TAS2R30, RNLS, PTGES3, HERPUD2, CST13P, LOC100506207, CFAP91, ARMC9, GTF3C4, ATXN7L3B, LOC100128675, FLJ41941, H2AC16, LOC100287718, SNORD36C, RMND1, TTBK1, FRG1BP, CASP2,
KRTAP22-2, ZNF7, HNRNPH1, PNPLA4, SNORD115-8, ZNF8, LOC100130386, MIR3689B, SELP, KDM3B, GTF2IRD1, OR2L8, KRTAP2-2, ATG4B, LOC100506994, AKR1D1, SLC25A21, CXorf51B, MIR23C, LGMN, LOC399708, MARK2P9, COL4A4, NR1I2, AMN,
APPBP2, ARHGEF9, SIDT1, SNORA14A, CSNK2A1, SNORD12, MIR302F, MIR181A2HG, H3C8, ACOT12, RHOJ, OR1L4, ENAH, UQCRBP1, OS9, ENTPD6, GNPAT, CCER1, SHANK2, CCDC144BP, LCE1B, EMP1, DHX9, TIGD2, MIR504,
IGFL2, LOC150935, SNORD115-5, CCNJ, TAMM41, AMN1, TNK1, ZNF22, MIR4289, ATP1B1, FCN1, KCNQ1, LINC00304, TSPYL5, SPICE1, SRRM2, TMED1, SNORD44, ZNF560, COL18A1, NIPSNAP3B, HCN1, GNG5, ANKRD30BL, SLFN12L,
CCL20, GPR87, AUP1, LDHB, RPF2, OR10K1, COX7C, MOV10L1, KRT1, LOC100130581, BPIFB6, FAM225B, MIR549A, LOC100133957, ZNF281, HERC1, KRTAP4-1, SNORD27, SNORD113-7, EIF5A2, LOC100188947, OR2L2, ADGRG6, CRY1, FLJ46257,
TASOR2, SLC25A40, LOC440518, HSPA5, TDRP, KRT32, PNLIPRP1, DMRT1, OR2C1, KRTAP10-11, PSCA, MYO1H, LOC84856, SNHG7, CABP5, MIR570, TACC2, TARS3, GTSF1L, LCE1D, ILKAP, KRTAP4-6, FRG1, STT3B, MR1,
LOC649395, NQO1, PTPDC1, MIR3689F, SLC22A9, MRPS24, NHLRC1, LOC100507629, BOD1L2, ZNF879, GALNT9, UBOX5, SAE1, LOC100233209, MIR30D, MIR658, LRRK1, STPG4, ZMYM6, OTOA, SMG7, DSCR4, FKBP1A, LOC100293516, UXT,
ZNF860, BATF, RNF24, RPS15A, LOC253039, ZSCAN1, ACVR1B, DCTN4, RNF175, NRCAM, ZFAS1, ZNF808, PCBP1, PSG10P, GPHB5, ATP2B1, MIR3197, TRAF4, OR2Y1, ALMS1, MGC15885, SLC45A2, IL36A, MIR554, GREB1,
LOC100500773, LOC728640, H2BC10, MIR1260A, SLC25A28, CIMIP4, MIR3910-1, FAM110C, PRPF3, TXN2, ANKRD30BP2, KRTAP19-1, TAS2R60, RPS27, LOC100506384, TRIM6-TRIM34, PCP4L1, RPS14, IFNA6, ERICH6B, QTRT2, MKS1, GABPB1, VDR, OR2T8,
MIR485, SNORA81, GPR37, SIRT2, ERMP1, SPATA31H1, KRTAP3-3, SRI, MESTIT1, CCL14, ZNF814, ZWILCH, BPIFB2, ABLIM3, RCN1, B4GALT4, RCN2, RSL24D1, RAB4A, ARFGAP3, HLF, GINS3, HNRNPC, SNORD115-3, NKIRAS1,
HLX, URGCP, DIRAS3, LOC283624, TPTEP1, ZNF2, CCL21, FLT3, H3P6, LSM14A, SEMA4F, AGGF1, LINC00308, SQLE, JRKL, CDC42BPA, SNORD114-23, APLNR, BHLHE23, SRP9, AKAP11, SNORD80, COX20, YBX3P1, URI1,
LOC100505716, SFSWAP, PI4K2B, SNHG9, MIR3175, MIR3689D2, PGBD5, HNRNPA2B1, SMCR9, MIR3651, EZH1, MIPOL1, NFKBIB, MIR548A3, ZNF766, LOC494127, MYH7B, CDR1, LOC100506033, RPL26, ZMAT1, LOC285441, PIAS1, LOC100131496

Gene set: H3K9me3 A549 hg19
